ZNF805 (zinc finger protein 805)
Homo sapiens, ChEA3 tissue library, ovary

Content: genes co-expressed with the factor in samples of this tissue

Co-expressed genes (300):
RP11-159H10.1, SOCS5P4, VGLL4, PIK3IP1, RP4-714D9.4, AGGF1P2, PCDH12, RP11-430L17.1, RP5-1166A24.1, NRBF2P5, ALPK1, NAPEPLD, RP11-49I11.2, RP11-22B10.3, OR1AA1P, RPS3AP33, MTND6P4, ARL10, RAB39A, FMNL3, SH3PXD2A, SDHCP2, CTD-2179L22.1, KRT8P33, IGHV5-78,
RBM15, SKOR2, ZNF154, SETD2, RP11-11M20.2, BNIPL, TNRC18P1, RP11-478B9.3, SETBP1, RFTN2, HMGB4, AP002962.1, EEF2K, GAB2, ZNF587, AC097721.1, PHOX2B, LRP1, KRT18P61, ZNF428, RP11-81B10.2, TFDP2, CUL9, ANP32BP3, RP5-916O11.3,
UHRF2P1, RP3-382I10.3, RP11-9E13.4, RP11-419C19.3, TULP1, RNF144A, SIGLEC16, SYT17, OR2D3, RP11-747H12.5, ZNF492, RP11-477L16.2, SMPX, LA16C-431H6.6, MOV10, RP11-375N9.2, CTC-260E6.12, NCKAP1L, RPL23AP52, HSPD1P6, DYNLL2, RP11-281O15.2, RP11-257I8.1, PLEKHO1, RPL7P42,
C16orf90, RP11-603J24.7, RSL24D1P1, TRANK1, RP11-1396O13.2, RPL18AP2, TNS1, ZNF579, NFKBID, SCUBE2, UBE2L5, PAICSP4, RPS12P28, PCDHGA5, RNASE7, RP11-114H24.4, ADAM5, MGA, HMGB3P15, CARD11, CBX3P9, FNDC1, PAX1, RP11-178C3.6, RP11-325E14.2,
FXNP2, SPATA46, PCDHA10, AC107982.4, ATF4P1, ATF4P2, RP5-1092L12.2, SLFN5, IGHV3-42, MOCS3, INPP5K, P2RY14, CTD-2647E9.1, ZNF175, RP5-1132H15.3, LHFPL5, THEM5, RPS3P7, RP11-367E12.4, CTLA4, SH3GL1P2, ZNF718, HSFY1, TMED10P1, ANKS1A,
CD40LG, USP34, FAM204BP, RP11-235P11.1, PFN1P2, ZNF407, CHMP7, RAB42, THBS2, ESYT3, ACTL6B, INO80D, RP11-812E19.9, IQCE, ARHGAP31, VDAC1P2, THEMIS, RUNX1T1, SP7, MTCO3P17, FSD2, RP11-428O23.1, H2AC6, ZBED6, ZNF782,
AC009963.6, CAMSAP2, PCDH11Y, CACNA1B, RP11-489M13.1, MPHOSPH8, TEN1-CDK3, RGR, CTD-2501B8.1, RP13-93L13.2, RP11-1275J23.3, EMILIN2, ZMYND12, CEP350, ADGRF3, CYP2T1P, IKZF3, OPRD1, KIF5B, CTD-2574D22.6, RPL18AP16, HAUS6P3, MEF2D, FLT1, RP11-117N2.2,
ANXA2P2, CABP7, NPM1P24, TTC39B, CAAP1, CDK11A, JADE2, LMTK2, ZNF429, FZD4, ZNF551, BAZ2B, KNTC1, RP11-332O19.2, ZNF106, ATP5MC2P4, CDK5RAP2, COX6CP8, PIK3CG, CPLANE1, KIAA1217, ZFP30, MTMR3, ZNF585A, H3C4,
EBF1, BNIP3P29, ZNRF3, OR1X1P, MN1, CPNE9, SUMO4, VIT, RCSD1, KDM6A, ZNF37A, ITGA10, MYO9B, ZNF776, CTD-2245F17.3, ZNF460, ERG, PCDH19, HNRNPUL2-BSCL2, RABGAP1, MLYCD, AC016894.1, HNRNPRP1, SRRM1P3, GPATCH2L,
ZNF417, PCDHA13, PBX1, CFAP70, PCDHB10, RP11-403F21.4, RP11-317B7.2, RP11-552F3.12, DGCR5, H4C2, ZNF507, GTF2IP1, NCF4, SGF29, RP11-474L11.5, RORA, IQCN, RNF148, RP11-157L3.11, DOK6, MYH3, AC023128.2, SAMD9L, ACTR1B, RPS3AP35,
TMEM106A, RPL31P7, RP11-342M3.2, ATL1, HPGDS, GM2A, SPIB, AEBP1, ZNF44, KRABD2, ARPIN, CIITA, SLED1, RP11-484D2.3, ACAP1, RP11-744D14.1, ST13P3, AL121657.4, CD8A, RP11-380I10.3, DCAF13P3, IGHVII-62-1, ZNF469, ZNF682, ZNF264,
TAS2R63P, NKD1, TRUB2, RP11-616M17.1, RP11-204E4.4, ESCO1, IGHV3OR16-8, AC139103.1, OR2P1P, KMT2D, ERICH1, MS4A10, CERT1, ZNF772, OBSCN, RPL21P32, AGGF1P3, PEAK1, ZFP90, OR2A15P, GPR63, IMMP1LP1, RP11-326I11.1, PCDHGA12, RP11-195E2.1
